Organism: Xenopus laevis
Source: Gene Ontology annotations
Aspect: molecular function
Evidence codes: IEA electronic annotation

Genes annotated directly (1):
- tpk1.L (thiamin pyrophosphokinase 1 L homeolog): enables, IEA

GO term: thiamine binding
Binding to thiamine (vitamin B1), a water soluble vitamin present in fresh vegetables and meats, especially liver.
Identifier: GO:0030975
Synonyms: thiamin binding; vitamin B1 binding
Parent terms: is a vitamin binding; is a cation binding; is a alcohol binding; is a heterocyclic compound binding; is a sulfur compound binding
